Organism: Candida tropicalis MYA-3404
Source: Gene Ontology annotations
Aspect: biological process
Evidence codes: IEA electronic annotation

Genes annotated directly (1):
- GCF1 (Gcf1p): acts upstream of or within, IEA

GO term: mitochondrial chromosome packaging
A process in which mitochondrial chromosomal DNA and associated proteins organize into a compact, orderly structure.
Identifier: GO:0090139
Synonyms: mitochondrial DNA packaging
Parent terms: is a chromosome organization
